Organism: Caenorhabditis elegans
Source: WormEnrichr library GO Biological Process GeneRIF Predicted zscore
Set type: genes predicted for the term from their co-expression with genes already linked to it

Genes (200):
abts-3, acr-2, acy-2, aex-3, aexr-3, amt-3, apt-9, arcp-1, B0198.3, bug-1, C03H5.6, C26D10.6, cab-1, cah-2, cal-4, camt-1, cdka-1, cest-19, cha-1, che-12, che-2, cho-1, cka-2, ckr-2, clh-2,
cmk-1, cpna-5, daf-37, daf-5, dgk-1, dgk-5, DH11.5, dmsr-8, dop-1, dop-2, dop-5, drn-1, eat-4, egl-10, egl-2, egl-21, exp-2, F10E7.9, F19C6.3, F20D6.8, F21D12.3, F28E10.1, F32B5.7, F53C3.5, F54C9.7,
F54G2.1, F57C7.4, F58H1.7, flp-1, flp-15, flp-19, flp-7, flp-9, fmil-1, frm-8, frpr-9, gar-2, gbb-1, gbb-2, glb-24, glb-25, glc-3, gogo-1, gpa-3, gpa-7, gpcp-1, gpr-158, H01G02.3, H10D18.1, H10E21.5,
ida-1, ilcr-1, irk-1, jip-1, jnk-1, K02F2.5, K09E4.4, kcnl-1, kcnl-3, kvs-2, kvs-3, lad-2, lev-10, lgc-39, lgc-4, lgc-56, lgc-57, lgc-58, lge-1, lite-1, lron-5, madd-4, marc-5, max-1, mec-18,
mec-7, mfsd-6, mgl-3, mpz-1, nca-2, ncx-4, nep-11, nep-21, nlp-1, nlp-13, nlp-14, nlp-18, nlp-8, nlp-99, nlr-1, npr-16, npr-18, npr-2, npr-27, npr-29, npr-3, npr-43, npr-7, nrsn-1, nrx-1,
nssp-70, olrn-1, pag-3, pde-1, pde-3, pde-4, pdf-1, pdfr-1, pgal-1, pghm-1, plc-1, pll-1, plx-2, prhg-1, ptl-1, ptp-3, qui-1, R13H7.2, rab-3, rbf-1, rgs-6, rimb-1, sbt-1, scd-2, seb-3,
ser-2, shk-1, shw-1, sipa-1, slo-1, slo-2, snet-1, snn-1, snt-4, sol-1, sre-23, srsy-2, ssr-2, sul-2, syd-1, syg-1, T09B9.3, T12A7.2, T27A10.2, T28D6.5, tba-5, tbc-18, tbc-8, trk-1, twk-17,
twk-2, tyra-3, unc-10, unc-103, unc-104, unc-13, unc-14, unc-18, unc-2, unc-25, unc-41, unc-58, unc-7, unc-73, unc-77, unc-79, unc-80, unc-86, unc-9, VM106R.1, Y73F8A.5, Y9C2UA.1, ZC443.4, zig-5, ZK265.7

Gene list: generation of neurons (GO:0048699)
